impulse control disorder
Homo sapiens, Rat Genome Database disease ontology annotations

A disease of mental health that involves a failure to resist an impulsive act or behaviour that may be harmful to self or others.

Identifier: DOID:10937
Synonyms: disruptive, impulse control, and conduct disorders
Parent terms: is a disease of mental health
Child terms with annotated genes: trichotillomania (7); Brunner syndrome (1); pathological gambling (4); intermittent explosive disorder (1)
Evidence codes: EXP inferred from experiment; IAGP association of genotype and phenotype; IDA direct assay

Genes annotated directly (6):
- DRD2 (dopamine receptor D2): EXP from CTD PMID:17332411
- DRD3 (dopamine receptor D3): EXP from CTD PMID:17332411
- FOSB (FosB proto-oncogene, AP-1 transcription factor subunit): EXP from CTD PMID:18539927
- CHCHD10 (coiled-coil-helix-coiled-coil-helix domain containing 10): IAGP from ClinVar PMID:24934289
- PRL (prolactin): IDA PMID:2720017
- OXTR (oxytocin receptor): susceptibility, IAGP PMID:22008269; IAGP PMID:26250573

Further genes annotated to more specific terms (11):
COMT CPAP DRD4 HOXB8 HTR2A MAOA MTO1 PCDH19 PRSS12 PTCH1 SLITRK1
